# organic hydroxy compound transport (GO:0015850)

Organism: Danio rerio
Source: FishEnrichr library GO Biological Process 2018
Set type: genes annotated to a Gene Ontology biological process

Genes (16):
LOC100334356, slc10a1, slc10a2, slc10a4, slc51a, slc6a4a, slco1c1, slco1d1, slco1e1, slco1f1, slco1f2, slco1f4, slco2b1, stra6, stra6l, vps18
